# trunk segmentation

Organism: Danio rerio
Source: FishEnrichr library Phenotype GeneRIF
Set type: genes linked to the term through PubMed papers that mention both

Genes (12):
- aldh1a2 (aldehyde dehydrogenase 1 family, member A2)
- brd2a (bromodomain containing 2a)
- dlc (deltaC)
- her1 (hairy-related 1)
- her7 (hairy and enhancer of split related-7)
- ifitm1 (interferon induced transmembrane protein 1)
- ifitm5 (interferon induced transmembrane protein 5)
- irx1b (iroquois homeobox 1b)
- mnx2b (motor neuron and pancreas homeobox 2b)
- pknox1.2 (pbx/knotted 1 homeobox 1.2)
- ripply1 (ripply transcriptional repressor 1)
- tshz3b (teashirt zinc finger homeobox 3b)
